Organism: Rattus norvegicus
Source: Gene Ontology annotations
Aspect: biological process
Evidence codes: IDA direct assay; IEA electronic annotation; ISO sequence orthology; ISS sequence or structural similarity

Genes annotated directly (7):
- Acot8 (acyl-CoA thioesterase 8): involved in, ISS; ISO
- Hbegf (heparin-binding EGF-like growth factor): involved in, IDA PMID:12882762
- Jak3 (Janus kinase 3): involved in, ISS; ISO
- Mesd (mesoderm development LRP chaperone): involved in, ISO
- Mgat4d (MGAT4 family, member D): involved in, IEA; ISO
- Mir144 (microRNA 144): acts upstream of, ISO
- Mest (mesoderm specific transcript): involved in, ISS; ISO

Further genes annotated to more specific terms (18):
- Itm2b (integral membrane protein 2B)
- Mir106a (microRNA 106a)
- Abca7 (ATP binding cassette subfamily A member 7)
- Mir101a (microRNA 101a)
- Bace2 (beta-secretase 2)
- Mir20a (microRNA 20a)
- Mir17 (microRNA 17)
- Aatf (apoptosis antagonizing transcription factor)
- Mir153 (microRNA 153)
- Mir31 (microRNA 31)
- Slc2a10 (solute carrier family 2 member 10)
- Mir298 (microRNA 298)
- Ago2 (argonaute RISC catalytic component 2)
- Adam10 (ADAM metallopeptidase domain 10)
- Gdpd5 (glycerophosphodiester phosphodiesterase domain containing 5)
- Itm2c (integral membrane protein 2C)
- Mir455 (microRNA 455)
- Mir323 (microRNA 323)

GO term: negative regulation of glycoprotein biosynthetic process
Any process that decreases the rate, frequency, or extent of the chemical reactions and pathways resulting in the formation of a glycoprotein, a protein that contains covalently bound glycose (i.e. monosaccharide) residues; the glycose occurs most commonly as oligosaccharide or fairly small polysaccharide but occasionally as monosaccharide.
Identifier: GO:0010561
Parent terms: is a negative regulation of macromolecule biosynthetic process; is a regulation of glycoprotein biosynthetic process; is a negative regulation of glycoprotein metabolic process
Regulates: negatively regulates glycoprotein biosynthetic process
Child terms with annotated genes: negative regulation of amyloid precursor protein biosynthetic process (18); negative regulation of proteoglycan biosynthetic process (1)
